# C-terminal protein demethylation

Organism: Saccharomyces cerevisiae S288C
Source: Gene Ontology annotations
Aspect: biological process
Evidence codes: IMP mutant phenotype

The removal of a methyl group from the C-terminal amino acid of a protein.

Genes annotated directly (1):
- PPE1 (phosphoprotein phosphatase methylesterase 1): involved in, IMP PMID:11060018

Identifier: GO:1990577
Parent terms: is a protein demethylation
